Oryza coarctata: curated Gene Ontology annotations
Source: UniProt-GOA
Evidence codes: IC inferred by curator

plastid (cellular component, GO:0009536)
- matK (Maturase): located in, IC PMID:12520024
